ER-dependent peroxisome localization
Mus musculus, Gene Ontology annotations

A process in which a protein is transported to, or maintained at, a location in a peroxisome via the endoplasmic reticulum.

Identifier: GO:0106101
Parent terms: is a protein localization to peroxisome
Aspect: biological process
Evidence codes: IEA electronic annotation; ISO sequence orthology

Genes annotated directly (1):
- Pex16 (peroxisomal biogenesis factor 16): involved in, IEA; ISO
